# Arteriovenous Malformations, Cerebral

Organism: Homo sapiens
Source: DisGeNET, all sources
Class: Congenital Abnormality

Score 0.3 or more (2):
- KRAS (KRas proto-oncogene, GTPase)
- IL6 (interleukin 6)

Score 0.1 to 0.3 (4):
- ENG (endoglin)
- ACVRL1 (activin A receptor like type 1)
- BRAF (B-Raf proto-oncogene, serine/threonine kinase)
- PDCD10 (programmed cell death 10)

Score below 0.1, mostly text-mined (29):
- VEGFA (vascular endothelial growth factor A)
- SLPI (secretory leukocyte peptidase inhibitor)
- ABCA2 (ATP binding cassette subfamily A member 2)
- JAG1 (jagged canonical Notch ligand 1)
- CDKN2A (cyclin dependent kinase inhibitor 2A)
- COL4A2 (collagen type IV alpha 2 chain)
- EPHB4 (EPH receptor B4)
- FLT1 (fms related receptor tyrosine kinase 1)
- IL1B (interleukin 1 beta)
- IL1RN (interleukin 1 receptor antagonist)
- ITGB8 (integrin subunit beta 8)
- SMAD4 (SMAD family member 4)
- MMP2 (matrix metallopeptidase 2)
- MMP9 (matrix metallopeptidase 9)
- NOS3 (nitric oxide synthase 3)
- PCYT1A (phosphate cytidylyltransferase 1A, choline)
- PECAM1 (platelet and endothelial cell adhesion molecule 1)
- SMS (spermine synthase)
- SOX2 (SRY-box transcription factor 2)
- SPP1 (secreted phosphoprotein 1)
- TGFB1 (transforming growth factor beta 1)
- THBS1 (thrombospondin 1)
- NOS1AP (nitric oxide synthase 1 adaptor protein)
- NES (nestin)
- SMG8 (SMG8 nonsense mediated mRNA decay factor)
- PDGFD (platelet derived growth factor D)
- COL18A1 (collagen type XVIII alpha 1 chain)
- RSS
- CERNA3 (competing endogenous lncRNA 3 for miR-645)

UMLS: C0917804
